Organism: Homo sapiens
Source: SynGO expert annotations, shown on human orthologs

Genes annotated directly (1):
- EPHB2 (EPH receptor B2): (Intact tissue, Cultured neurons, Over-expression, Antibody, Confocal, Western blot, IP + WB/MSMS) PMID 11136979

Synaptic term: postsynaptic membrane assembly
Identifier: GO:0097104
Parent terms: under synapse assembly
